Organism: Homo sapiens
Source: miEAA, GO Annotations indirect mature

microRNAs (33):
- hsa-miR-6746-5p
- hsa-miR-92b-3p
- hsa-miR-6884-5p
- hsa-miR-3926
- hsa-miR-548s
- hsa-miR-665
- hsa-miR-891a-3p
- hsa-miR-940
- hsa-miR-125b-5p
- hsa-miR-6849-3p
- hsa-miR-3675-3p
- hsa-miR-1827
- hsa-miR-4722-5p
- hsa-miR-4684-5p
- hsa-miR-4768-3p
- hsa-miR-7160-5p
- hsa-miR-6771-3p
- hsa-miR-485-5p
- hsa-miR-7-5p
- hsa-miR-6808-5p
- hsa-miR-6720-3p
- hsa-miR-6771-5p
- hsa-miR-564
- hsa-miR-4478
- hsa-miR-10a-5p
- hsa-miR-6893-5p
- hsa-miR-3190-5p
- hsa-miR-7977
- hsa-miR-615-3p
- hsa-miR-5690
- hsa-miR-103a-3p
- hsa-miR-4649-3p
- hsa-miR-3929

microRNA set: [3-methyl-2-oxobutanoate dehydrogenase (acetyl-transferring)] kinase activity (GO:0047323)
